Organism: Homo sapiens
Source: Harmonizome dataset GWASdb SNP-Phenotype Associations
Set type: phenotype
Association: gene-phenotype associations by manual GWAS curation
Measurement: genetic association by data aggregation from genome-wide association and other genetic association studies

Genes (1115):
HLA-DRA, HMGA2, SBNO1, IL23R, CRHR1, TAS2R38, STAT4, FGFR2, TSBP1, LPP, ATG16L1, NOTCH4, ADK, TNXB, BLTP1, CHRNA3, OTUD3, TAP2, ATXN2, ITGAM, HLA-DPA1, ERBB3, CLEC16A, BAG6, MCCD1,
CARINH, HLA-F-AS1, EHMT2, CACNA1S, HLA-DMB, C2, NAA25, CD58, CSMD1, NKX2-3, KITLG, GLIS3, ETS1, PRKD2, CTSH, HLA-DQA2, HLA-DQB2, RAD51B, SP140, IL13, HLA-DRB4, EVI5, TAGAP, ZGPAT, MSMB,
JAZF1, CFB, HLA-DQA1, SMAD7, TRAF1, TNFRSF1A, CDK10, TNFSF14, AHI1, HYKK, RBFOX1, TNPO3, LACC1, ANKRD55, BTNL2, POU5F1, PUS10, TNIP1, TNFAIP3, GSDMB, CEP43, MST1, MMEL1, ALDH2, ADH1B,
BACH2, ITGA6, SOX5, CD86, MSRB3, SIRPG, CD247, KCNMA1, IL2RA, HLA-DMA, CCR6, CD69, IFIH1, ARID5B, CTNND2, IGF2BP1, CYP24A1, CTNNA3, FHIT, METTL1, CDSN, PSORS1C1, CTLA4, OPCML, APOM,
IRF4, BMP4, CBLB, STAT3, GRIK1, BBS9, PTPN2, TNFSF15, TCF19, KIF1B, SLC30A7, IKZF1, BANK1, TEX14, PCSK5, PRH1-PRR4, ST6GALNAC3, HLA-F, RNF5, BRD2, NCOA5, SPRED2, PPT2, CDKAL1, ZMIZ1,
DDX39B, STAT2, LOC100506459, ITLN1, HNF1B, INAVA, AGAP2, HORMAD2, ATXN2L, SBNO2, DHX16, ICOSLG, CDKN2B-AS1, AGER, MALT1, BARD1, RTEL1, TIMMDC1, PHACTR2, RHPN2, IGF2, CD6, TERT, AK5, PHRF1,
MAPK1, DKKL1, ZNF767P, SKAP2, SLIT3, ICOS, RNASEL, HLA-DPB1, PXK, NPAS3, PLEK, PVT1, ARHGAP31, CD40, SPATA2, MPV17L2, CLECL1, CD226, MERTK, COL25A1, THADA, PCDH7, C6orf15, NCKAP5, ADAD1,
JAM3, NKAIN2, UBASH3A, CACNB2, CIMAP1B, BATF, SLC15A2, PAX3, IL7R, OPN1SW, ZFP90, LOC100506047, MLANA, PIGU, SLC44A4, FRMD4A, RBMS3, IL17REL, MACIR, FAM107A, AGBL1, GRM7, USP8, PDLIM5, ALPK2,
RPS6KB1, CASC15, ROBO2, MANBA, ZBTB46, DYSF, EVA1A, HS6ST3, PRRC2A, CHODL, NR5A2, TIAM1, TYR, HSPA1L, DOCK2, WHR1, ERBB4, EPS15L1, MGAT5, NRG1, SKIC2, HCG22, HACE1, PRKRA, KCNMB2,
BAK1, CNTN6, HAPLN1, SMAD3, SPEF2, LOC100294145, PTPRT, C14orf93, NELFE, SAE1, CPNE4, GRIK4, CRACD, SORBS2, SUMF1, ZNF618, PTGER3, MSH5, DSCAML1, MPHOSPH9, MYNN, SNHG28, TMEM39A, KSR2, CLSTN2,
SYK, FMN1, GPC5, VAV2, PVR, KIF21B, GRB10, ARHGEF10, ZNF433, GABBR1, LOC643542, NTN1, LOC338667, RNF43, CYRIA, TRIM31, PROM1, PDZD2, KANK1, ABCA4, IRF6, MUCL3, LINC01551, PDZRN4, ASAP1,
NDFIP1, PADI6, LEKR1, DNAJB11, DLEU7, CTBP2, RAPGEF5, FCRL3, RELN, RPL5, RREB1, NRXN1, PRKG1, LINC03122, NELL1, CTNNA2, MOG, TRIM2, CHST12, PLCL2, NLRP11, EGFL6, C1GALT1, CARMIL1, EXOC2,
SLC24A3, MAP3K7CL, PAK5, TOGARAM2, TLL1, NKAIN3, TENM2, YWHAG, MET, AXDND1, TG, RPS6KA2, SHTN1, HSF5, POLR1HASP, KPNB1, IL12A, LOC100506023, RYR2, DLGAP1, GPR75-ASB3, EDA, VTI1A, POPDC3, SAMD12,
POU2F3, UTP25, IMMP2L, HSDL1, ETV6, CDH18, DIPK1A, ELMO1, PBX1, TRIM10, HDAC9, IGF2R, SDCBP2, NXN, ABCB5, ACOXL, CLPTM1L, PSCA, TBC1D4, CLDN14, PLPPR5, RNF213, PARD3B, TNKS, EFNA5,
EEFSEC, APBB1IP, MCTP2, CNDP2, NLGN1, DGKQ, DPPA2, PKIA, HEMK1, MAML3, CCHCR1, CYFIP1, GATC, ALDH1A2, ITGA8, HSD17B2, CD300A, SLC22A3, NDUFA10, POU2AF3, ZNF423, NSD1, CASK, COL27A1, EMBP1,
PTPRD, PARD3, NPHS2, DENND1A, ERG, TGFBR3, LRRC4C, PSORS1C2, ANKRD26P3, LMTK2, GALNT17, STX8, E2F5, MAGEB10, TNP2, MACROD2, TRAPPC9, LOC388210, CACNA2D1, CPVL, MUC22, PTCHD1-AS, CPE, ARHGEF12, CADM2,
MUC21, SYN3, PLA2G6, TNFRSF19, FARP2, ZBTB20, AACS, MAST4, RIN2, BABAM2, GRID1, ARHGEF3, TRIM26, ASB3, ZFHX3, LSP1, DNAAF4, LRP1B, A2ML1, MVB12B, EPB41L4A, PLXNA2, OSBP2, NCF4, IL6,
EPHA6, SFSWAP, LOC158435, RPS6KA1, ARHGAP17, TANC2, PPP3CA, ZFP69, SYT14, IL7, RAB3B, BMP6, HNRNPLL, RRP1B, ALK, LOC284294, ARMC9, GFI1, GLT6D1, KDM4C, TSPAN16, IRAK2, GIMAP1-GIMAP5, NOL10, TENM4,
CENPM, AGPAT1, GPR39, RSPO2, PAX7, NAALADL2, C1QB, EHBP1, TRAF3IP3, SUSD3, CADPS2, FBXO32, HPGDS, LYZL2, DNM3, LRRK1, MAGI2, UNC5B, MECOM, CDH1, PHLDB1, LINGO2, ICAM3, MYOM2, CACNA2D3,
DOCK8, PLXDC2, CDH11, TTYH2, RNF146, ASTN2, SRGAP3, IL12RB2, ADTRP, TMTC2, EML6, ITGA9, ABCG2, WDR4, NDUFV3, MAP1LC3B2, COL1A1, TAFA1, DAAM2, GLI2, SKA2, CLEC5A, CDKN3, GABRP, PIP5K1B,
MT1A, ST18, IFFO2, MXD1, HDGFL3, DIAPH1, CEBPE, ADAMTS3, RAB3C, CUBN, CYB5B, MRPL47, NDUFB5, ACTL6A, LOC440600, TTLL12, MTAP, ZNF230, MDH1B, KLRB1, TNRC6B, SEMA4D, AGK, ARHGAP29, ATXN7L1,
DENND11, DSCAM, EDAR, HS3ST4, SH3BP4, SCUBE1, TXNDC16, ADGRE1, STK39, EPHA3, MPPED2, ENTPD6, TGM5, BIRC5, FILIP1L, ACTA2, ZIC2, BLTP3A, LINC00299, COL8A1, EIPR1, TTC27, BIVM, CDK1, SIDT1,
BOC, NT5DC1, FBXO38, WDR73, TIMP2, CTDSPL, THSD4, AAMP, LBP, ABCC4, UCK2, ARHGAP8, GLI3, BEST3, OTOF, LINC00486, CES4A, RUNDC1, ACTN2, UHRF2, ACOT12, KCNE4, PCDH9, ELF4, PAK1,
PKHD1, CEP15, LTBP1, ALCAM, CPEB1, ACTN1, ST20, IL17D, RASGRF2, ERC2, ROCK1P1, DYM, TBC1D1, NXPH1, TCP11L1, MTUS1, ARHGAP27P1, KCNK10, PLEKHM1P1, TTR, SDCCAG8, CHST9, ERGIC1, CAMTA1, TSLP,
KCNJ16, PSMA8, ETNK2, SCN2A, SLC25A10, ZNF579, CADM1, TGIF1, CCDC38, SYT17, KLHL1, VAT1, NTRK2, FBN1, CAV2, HYCC1, LOC100132731, ATXN3, NPAP1, CCDC13, KDM4B, CLIC6, PAX5, GFPT2, SNED1,
PHF21A, SCN9A, PVALB, ABCA1, MYO16, PPM1E, RAD51C, CHD1L, SPATA22, GPN1, APBB2, IL1RAP, KCNH1, MTMR4, THSD7B, TSPAN9, IQSEC1, FOXA1, CHUK, LONP2, HS6ST2, HLA-DOA, FAM135B, CDH13, SMURF2,
HCN1, PIK3C2G, BMPER, UST, MAP2, RSPH4A, CFAP299, STARD8, HS3ST3A1, FRMD3, C3orf52, FER1L5, PRKCQ, CACNA2D4, CYLD, RNF150, PRSS23, OR5AR1, PARD6B, PRRT3, CNTNAP2, SMCO4, PRTG, PPP2R5C, TCF20,
DEGS2, NCOR2, ATAD3B, CACNA1D, SLC8A1, APOL3, GRIN2B, MRC2, TRAPPC11, RGS6, OR8U3, MAP3K9, TRIO, ZHX3, CDHR1, GABBR2, ALG14, KLHL26, NINJ2, LVRN, SYNE1, ANKRD18CP, USP31, MBTPS1, LAMA1,
FANCE, A1CF, NTNG1, ERBB2, GRM4, FAM227B, TSHR, SEC16A, LUZP2, RBM20, PDE3B, TCP11L2, GPR137C, AK9, SLC24A4, FGFBP1, ZNF608, FHOD3, MUC12, OFCC1, PCDH15, TKT, NFRKB, MUSK, LINC00536,
PPP4R4, FRYL, PALLD, GRM5, PLEKHH1, NOL4, KALRN, PRKAG2, ANK3, ENO4, OR9G1, HCG9, TMC3, LINC00578, PRICKLE1, PLCG1, SCG5, SLC35D1, MTSS1, GFRA1, NCOA2, SMTNL2, CLRN3, CLYBL, SKINT1L,
PMM2, SPOCK3, TIMM44, MUC4, DLG2, KIF6, PID1, CEMIP, HSP90AB1, ARHGEF33, PLLP, SULF1, ITGAV, SUGP2, SMARCA2, PTPRM, OLFML2B, EVL, DLC1, TP63, GIPC3, ULK4, CYP4Z1, DLG1, BRINP3,
MSX2, KREMEN1, PDE10A, PLXNA4, ANXA6, SCN10A, PPM1H, SPACA3, SECISBP2L, RNF44, RUNX3, PIK3R5, LIMCH1, SCARA5, SHROOM3, SGMS1, SAP30BP, PDGFRB, CDK13, ZNF385B, MIR31HG, PHLDB2, TAS2R19, THRB, KCNE1,
SLC35F4, RFX1, DIRC3, ENPP6, RBFOX3, SLC6A3, WDR46, LRRK2, ITPRID1, NFIB, PDE8B, NDST4, IGSF11, CCNY, OR8K1, PDE1C, BRCA1, CDH12, NTRK3, ASIC2, PHF1, MROH2A, PREPL, SHC4, DTX3L,
ABI3BP, SGSM2, FBXL17, CDYL, LOC100132891, EXPH5, FAXC, LARP1, FLT4, UBQLN1, INPP5E, FRMD4B, TARS3, APOLD1, APBA1, TTL, GLP1R, NRXN3, WDR11, FAM187B, PON2, AASS, ENDOD1, ZBTB24, THBS4,
SPOCD1, MAP2K5, DNAH11, FAM178B, HFE, KCNIP1, HIPK3, PRR16, ZNF839, TMEFF2, SIGLEC1, LRFN2, CNGB3, SPOCK1, ECSIT, ZMYND8, HABP2, DOK5, SAMSN1, USP45, ZFP57, TBC1D10C, HDAC4, THEM5, PTGFR,
AXIN1, SUGCT, COLEC12, TRIM37, FUT2, DPYD, N4BP1, OXR1, LOC100506274, P2RX4, PRKCB, ARHGEF18, MINK1, GRHL3, PACRG, TGM6, DOCK4, SLC2A5, PLPP4, CCDC81, HS6ST1, HSD11B1, FAT1, APPL1, FAM162A,
C1S, FMN2, OSBPL3, ANXA10, RASGRP3, LOC284395, PLEKHH2, EXT2, KCNH7, ASCC3, FRMD1, ITPKB, KCNQ1, LRRIQ3, CHRM5, CIDEA, FSTL4, SYNGR1, ZNF831, LOC285768, CDC50CP, C1orf198, WWOX, NCAM1, FMO5,
TEAD1, MMP16, HIVEP3, SH3GL3, LILRB2, MAPRE2, PKIB, APP, MYO3B, FAM124A, ARHGEF26-AS1, LOC100505940, MYO5B, UNQ6494, GABRB2, WDR33, CYP2J2, LINC02898, ZNF366, RRP1, LARP4B, SLC25A32, NBR2, RASGEF1C, KIAA1549,
DAB1, SEZ6L, NBR1, MUC20, H4C8, SMAP2, KATNBL1, NUGGC, SNX8, RYR1, TBXAS1, SSBP3, AGPAT3, CDYL2, CSTF3, SCHIP1, NEDD9, EPHB2, KCNA5, TNIP3, CREB5, ATP2B2, MTX2, SPATS2L, PDGFD,
TOP1, MATR3, AUTS2, MRPL13, AP4S1, PRUNE2, CEP128, LINC00518, NOX4, XYLT1, SPNS3, KIF26B, ABTB2, ADAM33, HPSE2, PLS1, CD36, CCDC150, LOC400794, LRRC32, MTA1, LSM4, IKBKE, TNFRSF8, NEGR1,
NRG3, CCDC172, MCF2L2, TMEM123, DGKG, MGAM, PPP2R5E, BARX1, SMOC1, SMG6, NALCN, FFAR4, AVEN, ROS1, ZNF638, WWC3, SGCG, CABIN1, PDE6C, DHX32, IFI35, RORA, NALF1, C10orf105, FANK1,
WDR1, TMCO4, RPL27, TLL2, GALNT18, TTC7A, DGKB, BCL2, CAMK1D, FLJ45831, SPOP, LHCGR, TRABD, RBMS1, SRR, PDE4B, SLC36A1, MDGA2, EML1, C14orf132, F2RL2, SLC22A1, SIM2, ATP10B, DTD1,
ZDHHC21, CRIM1, LMBR1, RND2, GAREM1, MGMT, MTMR3, BDKRB1, ITPR2, TBC1D26, SWAP70, CHMP4C, STK32C, LRRC8D, PTPRG, CHAMP1, MEIS2, KIRREL3, CNTN4, ARHGEF5, PRPSAP2, TRAF3IP2, HSPA13, ITFG1, HYDIN,
LOC100507391, BTN2A1, HEG1, WNT9A, AHNAK, ZNF530, PARL, BCAT1, ZCCHC17, SLC7A7, ADGRB2, SEC23B, SGIP1, ADCY10, SHANK3, PIGW, SLC15A1, MTPAP, ZNF385D, SYNPR, EFCAB6, LATS2, GUCY1A1, MARCHF1, ABCA9,
ADORA1, ATP6V0A4, ATP6V1G2-DDX39B, LOC100505478, GABRG3, TTC39B, LSAMP, KCNB2, FAM169BP, DEPDC7, SCLT1, DISC1, CYP4F2, SLC25A21, SPMIP7

Gene list: abnormality of the head
An abnormality of the head. (Human Phenotype Ontology, HP_0000234)
Link: http://jjwanglab.org/gwasdb/gwasdb2/gwasdb2/go_trait/HP:0000234
